GO term: INTAC complex
Species: Arabidopsis thaliana
Database: Gene Ontology annotations
Description: A protein complex containing Integrator and protein phosphatase 2A core enzyme (PP2A-AC) that stably associates with the C-terminus of RNA polymerase II and promotes premature RNA polymerase II transcription termination.
Identifier: GO:0160232
Synonyms: integrator-PP2A complex
Parent terms: is a nuclear protein-containing complex
Aspect: cellular component
Evidence codes: IBA biological aspect of ancestor

Genes annotated directly (1):
- EMB1895 (ARM repeat superfamily protein): part of, IBA
